microRNA set: Highly expressed in Preadipocyte
Species: Rattus norvegicus
Database: miEAA, Cellular miRNAome Highly expressed mature

microRNAs (10):
rno-let-7c-5p rno-let-7f-5p rno-miR-100-5p rno-miR-10a-5p rno-miR-10b-5p rno-miR-125b-5p rno-miR-127-3p rno-miR-143-3p rno-miR-21-5p rno-miR-22-3p
